Organism: Homo sapiens
Source: DIANA-TarBase v9

Targets supported by HITS-CLIP (180):
ACAT2, ACTN4, ADK, AFAP1L2, AMACR, AMPD2, ANKIB1, AOPEP, APC, ARHGAP26, ARHGAP29, ARHGAP35, ARHGEF12, ARID1B, ASH1L, ASIC1, ATP9A, ATRX, BAG5, BAIAP3, BCL6, BMPR2, BNIP3, C1QTNF3-AMACR, CABIN1,
CADM2, CAMK2N1, CCNI, CDK5R1, CGNL1, CHD5, CHD6, CHIC1, CIT, CNKSR2, CNOT1, CPED1, CREB1, CSTF2, DNAJC6, DOCK9, DPAGT1, DPYSL3, DST, EGFR, EHBP1, ENSG00000256500, ENSG00000285791, ENSG00000289791, EPAS1,
EPHA4, ERAL1, ERH, ERI3, ETS1, EWSR1, EXOC3, FAM120A, FEZ1, FHL1, FRY, GART, GBF1, GRM1, GTF3C3, HIP1, ID2, IL1R1, INO80D, IQCJ-SCHIP1, ITPR1, KALRN, KANSL1, KARS1, KBTBD6,
KDM3B, KIF1B, LACTB, LEMD3, LUZP1, MAN1A2, MAP2, MAPK10, MEGF11, MEIS1, MIER3, MMS19, MTMR4, MTMR9, MTOR, MYCBP2, MYO6, NAA35, NADK, NCOA6, NF1, NFYA, NOL4, NUDT6, PADI2,
PCDH9, PCDHGA1, PCDHGA10, PCDHGA11, PCDHGA12, PCDHGA2, PCDHGA3, PCDHGA4, PCDHGA5, PCDHGA6, PCDHGA7, PCDHGA8, PCDHGA9, PCDHGB1, PCDHGB2, PCDHGB3, PCDHGB4, PCDHGB5, PCDHGB6, PCDHGB7, PCDHGC3, PCDHGC4, PCDHGC5, PFKM, PKP4,
PLAA, PLPPR1, PNRC1, POLR2B, PPP1R8, PRTFDC1, PTPN11, RANBP6, RANGAP1, RCAN2, RFC1, RGS7, RIMBP2, RNF115, RPL34, SCHIP1, SGCZ, SH3KBP1, SLAIN1, SLC20A2, SLC38A1, SLC6A1, SOX5, SPRED2, SRRM2,
STAT3, STAT4, STC1, SUCO, SYNE2, THOC3, TINAGL1, TKFC, TLN1, TMED2, TOMM34, TPGS2, TRAPPC2B, TULP4, UBE3B, UNC80, USP1, VPS13A, VXN, XKR4, XPO1, XRCC5, YLPM1, ZC3HC1, ZDHHC13,
ZEB2, ZER1, ZFR, ZNF236, ZNF239

microRNA: hsa-miR-3188
